Organism: Homo sapiens
Source: Harmonizome dataset TargetScan Predicted Nonconserved microRNA Targets
Set type: microRNA
Association: target gene-microRNA associations predicted using nonconserved miRNA seed sequences
Measurement: association by computational motif search

Genes (399):
LOC389831, PSMA3, PALLD, MYOCD, PCK2, ID4, RAB17, CDK6, TMEM200A, LOC100129636, PRSS55, PSMA4, TTC19, GSPT2, POLI, COL4A1, PGM1, WNT3A, KISS1R, HSPH1, JAK1, KIF2B, SFXN2, MAPKAPK2, OGA,
TAPBP, DGKI, ANKRD50, PRKAA1, GPR107, ZNF764, RPL34, SPHKAP, GIMAP1, VIPAS39, MAST4, TPM1, SPINK5, SIGLEC6, GTF2F1, TMED7, ZNF93, CD46, MSL3, SOAT1, GCNT4, COL14A1, MTMR4, EIF2AK3, TRNAU1AP,
BHMT2, CCDC6, SNX13, PCDHB5, PCDHB7, RPL32, SH2D4B, ADORA2B, XRCC4, HGF, LOC728819, GJC3, LIPH, PI16, MCTP2, ASH1L, EVPL, ITGAL, SND1, SPIN3, SOX3, GALNT6, BCL2L1, H3C11, LIN28A,
THNSL1, RHOBTB3, PANK3, C1orf56, RCAN1, CAPN3, DTNA, CFAP206, PTAFR, KRT38, ANO7, SLC18A2, PDP2, RBM27, ICA1, RNF214, C1orf52, ADGRG1, HNRNPD, CNIH1, SEC31B, PGAM1, HIGD1A, KRT85, POLE,
RPA1, LRRFIP2, SULT2B1, PIN4, LRRC28, EIF2B3, WDR33, C18orf32, CYP3A5, LRP8, SEPTIN3, PGAM4, RPL17-C18orf32, NEU3, TIPARP, TCEAL4, COMMD3, PRLR, AQP3, ARHGAP11A, DOK3, RIMS4, PTPRO, CIB1, SLC25A15,
SDHD, A1CF, LAT2, ALDOB, GRSF1, NDRG3, TMEM140, ZNF561-AS1, RTL3, KRT25, SNX18, YES1, EOLA1, LHCGR, ZNF407, PLXNA2, PRKG1, GLUL, PGK2, TTC24, PRND, ZDHHC3, SLC35F1, ELAPOR1, VPS13C,
PTPN18, ERMAP, TPSAB1, RAP1GAP2, ZNF3, VAPB, GDAP1L1, ZFP64, SUPT6H, HS6ST2, IRX5, ZC3H12C, NDUFA8, NAGA, SIKE1, RHEB, FOXJ2, APBB3, LRRTM1, MPEG1, NAV3, ATXN10, SLC24A2, MAN2B2, AGBL5,
ITGAD, HCP5, TPK1, CNGA3, CYP4F2, YIPF7, CAVIN4, CBFA2T2, USP32, MMD2, SEMA3D, CD86, RALA, GEMIN4, BPNT1, RIMBP3C, TCL1B, CLIC2, VGLL3, UBE2B, MYO3B, TNS1, RIMBP3B, KIAA0319L, LARGE1,
VDR, PIGL, NAV1, NKRF, ORC4, TMPRSS11B, KBTBD3, PXDC1, DSC3, RHOQ, TP73, LIF, RIMBP3, WTAP, GTF2H3, CDYL2, XIAP, HIGD1B, SECISBP2L, LOC100130705, TRIB3, BOD1, LHFPL3, RAB10, SYT13,
BACE1, ASB14, MITF, SIGMAR1, DRC9, SCML1, BRWD1, TBC1D20, CSF1R, CDCP1, ODF4, USP43, OR2H1, KLK15, ZNF747, TICRR, ADAT1, MCPH1, GOLGA4, IREB2, NRSN1, U2SURP, NKAIN1, GLG1, AVEN,
DMBX1, NBEA, CENPH, MS4A2, ADAMTS2, SH3PXD2A, CD1C, RPP38-DT, OSBPL11, SLC38A2, CRHR2, KCTD21, TRIM68, DPH6, DDX20, PLBD2, ZNF546, CPLX4, TRAM1L1, FUBP3, CPSF6, ARMCX2, CHMP4B, ZBTB39, SPIB,
MEIS2, SMAGP, CDKN1B, ARMCX6, RECQL5, ASXL3, PGF, WIPF1, C11orf21, PACC1, LARP1B, CEP76, RAPGEF5, PNMA8A, KCNJ18, USP6, HNRNPLL, KCTD5, PODXL, CRNKL1, RNF180, CTSH, CD44, OPA3, CENPB,
SPATA12, TMEM253, TMEM237, CD177, NHP2, CCDC73, LHFPL6, ANKH, KIR3DL3, TMCC2, UGGT1, EFHC1, CYP1A1, DGCR8, RAB29, ACVR2B, TMEM218, RASGRF2, WWC3, ACOX1, ARHGEF38, ZNF716, ANGPTL2, GLRA2, GPR137C,
UBFD1, GOLPH3, ZCCHC24, GDA, ZBTB21, RPS6KA1, ZC3H15, PTTG1IP, NLN, ZMPSTE24, RAB40B, SPAST, RASGEF1A, RRM2B, GPR68, HOXA9, RAB4A, IPMK, SCN1A, MAPK9, GPRASP2, GTF2E1, RASL12, CYP1B1, AGPAT5,
KCNS2, LGALSL, SEC13, ARMCX5-GPRASP2, PKM, RXFP2, ABI1, ZBTB38, MRGPRX3, RAB25, AP1G1, SNAPC3, SLC66A3, MARCHF1, YRDC, CSTF1, ERO1B, C8orf44, TLE4, PTER, RALGAPA2, HMX1, SETD6, AGTR1, CD40,
USP13, PKN2, GP6, CDK12, ZNF343, LGI1, RHAG, USP30, FANCD2OS, PPP1CC, MADD, EPAS1, TAL1, AKAP3, USP53, PRH2, ZSCAN22, DNAI2, SLC6A4, SPRED2, MSRB2, DMRTC2, USP48, HLA-DRB5

Gene list: hsa-miR-4520a-3p
Link: http://www.targetscan.org/cgi-bin/targetscan/vert_70/targetscan.cgi?mirg=hsa-miR-4520a-3p
